Gene set: Sympathetic Ganglion Development (GO:0061549)
Species: Homo sapiens
Database: Enrichr library GO Biological Process 2026
Set type: genes annotated to a Gene Ontology biological process
Resource: http://www.geneontology.org/

Genes (9):
- PHOX2B (paired like homeobox 2B)
- SEMA3F (semaphorin 3F)
- CTNNB1 (catenin beta 1)
- FZD3 (frizzled class receptor 3)
- ASCL1 (achaete-scute family bHLH transcription factor 1)
- INSM1 (INSM transcriptional repressor 1)
- NRP1 (neuropilin 1)
- SEMA3A (semaphorin 3A)
- NRP2 (neuropilin 2)
